Disease: Electroretinogram abnormal
Species: Homo sapiens
Database: DisGeNET, all sources
UMLS: C0476397
Class: Finding

Score 0.1 to 0.3 (158):
ABCA4, ACOX1, AHR, SLC25A4, ARL3, BBS1, BBS2, BBS4, CAPN5, CA4, CACNA1F, CHM, CNGB1, CNGA1, CNGA3, CRX, TIMM8A, OPN1MW, GNAT2, GUCA1A, GUCA1B, GUCY2D, HADHA, HARS1, IDH3A,
IDH3B, IMPDH1, KCNJ13, MAK, TRPM1, MT-ND1, MT-TS2, MYO7A, NEK2, NOTCH3, NPHP1, NRL, PCYT1A, PDE6A, PDE6C, PDE6G, PDE6H, PDE6B, PEX1, PEX12, RBP3, OPN1LW, PRPH2, RGR, RHO,
RLBP1, ROM1, RP9, RP1, RP2, RPGR, RPE65, RS1, SAG, TIMP3, TUB, TULP1, USH2A, CLRN1, BEST1, IFT88, MKKS, OFD1, SUCLA2, PROM1, PRPF4, PRPF3, LRAT, RAB28, IQCB1,
IFT140, DHX38, NR2E3, USH1C, TOPORS, MERTK, CIB2, PRPF8, GNB5, SDCCAG8, PNPLA6, IFT27, ARSG, ATF6, TRIM32, SNRNP200, EMC1, POGZ, ARHGEF18, CRB1, ARL2BP, AIPL1, PRPF6, FSCN2, WHRN,
PRPF31, IFT172, BBS9, VSX1, SCAPER, IMPG2, WDPCP, RNF216, LZTFL1, CNGB3, AHI1, MKS1, BBS7, POMGNT1, AGK, SPATA7, KIZ, KLHL7, RPGRIP1, MCOLN1, KIAA1549, SLC7A14, AGBL5, PIEZO2, CDH23,
SEMA4A, NMNAT1, PCDH15, BBS10, ZNF408, DHDDS, PDZD7, PGAP1, CEP290, ADGRV1, ARL6, CEP78, FAM161A, USP45, CDHR1, BBIP1, TIMM50, REEP6, TTC8, USH1G, BBS5, ZNF513, HGSNAT, RDH12, CFAP418,
BBS12, LCA5, RD3, EYS, CERKL, PCARE, GDF6, PRCD
